Organism: Mus musculus
Source: Gene Ontology annotations
Aspect: molecular function
Evidence codes: IBA biological aspect of ancestor; IDA direct assay; ISO sequence orthology

Genes annotated directly (3):
- Mmgt1 (membrane magnesium transporter 1): enables, IDA PMID:18057121
- Mmgt2 (membrane magnesium transporter 2): enables, IDA PMID:18057121
- Slc11a2 (solute carrier family 11 (proton-coupled divalent metal ion transporters), member 2): enables, IDA PMID:12522007; IDA PMID:12724326; IDA PMID:16142913; IDA PMID:10942769; 3 more

GO term: cobalt ion transmembrane transporter activity
Enables the transfer of cobalt (Co2+) ions from one side of a membrane to the other.
Identifier: GO:0015087
Parent terms: is a transition metal ion transmembrane transporter activity
